Organism: Schizosaccharomyces pombe
Source: Gene Ontology annotations
Aspect: molecular function
Evidence codes: IBA biological aspect of ancestor; IEA electronic annotation

Genes annotated directly (3):
- dhc1: enables, IEA; IBA
- dlc1: enables, IBA
- dlc2: enables, IBA

GO term: dynein intermediate chain binding
Binding to an intermediate chain of the dynein complex.
Identifier: GO:0045505
Parent terms: is a protein binding
